GO term: endosome to melanosome transport
Species: Mus musculus
Database: Gene Ontology annotations
Description: The directed movement of substances from endosomes to the melanosome, a specialised lysosome-related organelle.
Identifier: GO:0035646
Parent terms: is a endosome to pigment granule transport
Aspect: biological process
Evidence codes: IBA biological aspect of ancestor; IDA direct assay; IEA electronic annotation; IMP mutant phenotype; ISO sequence orthology; ISS sequence or structural similarity

Genes annotated directly (11):
- Ankrd27 (ankyrin repeat domain 27): involved in, IDA PMID:21187829
- Ap1g1 (adaptor protein complex AP-1, gamma 1 subunit): involved in, IEA; ISO
- Ap1m1 (adaptor-related protein complex AP-1, mu subunit 1): involved in, IEA; ISO
- Ap3d1 (adaptor-related protein complex 3, delta 1 subunit): involved in, IEA; ISO
- Bloc1s3 (biogenesis of lysosomal organelles complex-1, subunit 3): involved in, ISS; IBA; IEA; ISO
- Bloc1s5 (biogenesis of lysosomal organelles complex-1, subunit 5, muted): involved in, ISS; IBA; IEA; ISO
- Bloc1s6 (biogenesis of lysosomal organelles complex-1, subunit 6, pallidin): involved in, IMP (has input Oca2) PMID:22718909; ISS; IEA; ISO
- Cd63 (CD63 antigen): involved in, ISS; IEA; ISO
- Oca2 (oculocutaneous albinism II): involved in, IMP PMID:22718909
- Rab32 (RAB32, member RAS oncogene family): involved in, IBA; ISO
- Rab38 (RAB38, member RAS oncogene family): involved in, IBA; IEA; ISO
